positive regulation of mitotic cell cycle, embryonic
Gallus gallus, Gene Ontology annotations

Any process that activates or increases the frequency, rate or extent of progression through the embryonic mitotic cell cycle.

Identifier: GO:0045977
Synonyms: positive regulation of embryonic mitotic cell cycle; positive regulation of embryonic mitotic cell cycle progression; positive regulation of progression through embryonic mitotic cell cycle; up regulation of mitotic cell cycle, embryonic; up-regulation of mitotic cell cycle, embryonic; upregulation of mitotic cell cycle, embryonic
Parent terms: is a regulation of mitotic cell cycle, embryonic; is a positive regulation of mitotic cell cycle
Regulates: positively regulates mitotic cell cycle, embryonic
Aspect: biological process
Evidence codes: IEA electronic annotation

Genes annotated directly (1):
- HES1 (hes family bHLH transcription factor 1): involved in, IEA
